Organism: Homo sapiens
Source: Enrichr library Orphanet Augmented 2021
Set type: genes associated with a disease
Resource: http://www.orphadata.org/

Genes (105):
ADAM33, ADGRF5, ANKRD65, ANO1, APOD, ARFGEF3, ARHGAP32, ARHGEF37, ASPN, ATP2C2, ATP8B1, BICDL2, BOC, C6orf132, CBLC, CDC50B, CDH1, CDH11, CDS1, CLDN4, COL16A1, COL8A2, CPXM2, DCN, DENND2B,
DIO2, DSP, EFS, EGFR, EHF, ELN, EMP2, ENTPD3, EPN3, ERBB3, ESRP1, FGFR2, FMOD, FXYD3, GAREM1, GOLGB1, GRHL2, GSTO2, HYDIN2, IGFBP5, IL20RA, IRF6, ISLR, ITGB4, ITGB6,
KIAA1217, KLK11, LAMA3, LPP, LRATD1, MAB21L4, MAL2, MATN2, MXRA5, MYH14, MYO5B, MYO6, NAALADL2, NEBL, NFASC, NOTCH3, OVOL2, PATJ, PBX1, PCDH1, PDZD2, PKP1, PLA2G4F, PLA2R1, PLEKHA6,
PPL, PPP1R1B, PROM2, PRSS8, PTPN3, RAB25, RASL12, RBBP8NL, RNF180, SCNN1G, SCUBE2, SH3D19, SH3YL1, SHANK2, SHROOM3, SLC52A3, SLC5A1, SMOC2, SPARCL1, STEAP2, TACC2, TACSTD2, THSD4, TMEM125, VSX1,
VWA2, ZBTB7C, ZEB1, ZNF532, ZNF750

Set: Posterior polymorphous corneal dystrophy ORPHA:98973
